Gene set: Melioidosis
Species: Homo sapiens
Database: Harmonizome dataset DISEASES Text-mining Gene-Disease Association Evidence Scores 2025
Description: A primary bacterial infectious disease that results_in infection, has_material_basis_in Burkholderia pseudomallei, which is transmitted_by contact with the contaminated water or soil. The infection has_symptom fever, has_symptom respiratory distress, has_symptom chest pain, and has_symptom stomach pain. (Human Disease Ontology, DOID_5052)
Set type: disease
Association: gene-disease associations from automated text-mining of biomedical literature
Measurement: association by text-mining

Genes (172):
IFNG, TLR5, HSPD1, SAMM50, IL18, IL1B, NLRC4, TLR4, TLR2, TNF, IL10, CASP1, IL6, NCAPD3, MXI1, TFCP2, CD4, CALHM6, CRP, CD8A, LY96, RAD51, ASPHD2, MYD88, CSF3,
TLR1, CAMP, PAQR7, GSDMD, CSF2, LTF, IL17A, ALB, IL1A, CXCL8, VWA1, IFNB1, VIPR1, SARM1, TLR6, NAIP, TIRAP, FOXL2, IL4, SEC11C, ARID4B, TLR10, TREM1, CTSA, ITGAM,
LAMP1, SEC11A, AIM2, ERVW-1, PCDH8, CCL2, CXCL9, IL15, SPI1, RAB32, ERV3-1, ERVFRD-1, DHRS2, IL2, NOD2, IRAK3, ELANE, INS, R3HCC1L, IL1R1, SLC67A1, NFKBIA, C3, NOD1, TLR9,
PPP4R3C, GNG8, GPT, IL18R1, SOCS3, CXCL10, SLC11A1, CCL3, MPO, STAT1, HLA-DRB1, GALP, TSSK4, TLR3, IL27, TBL1X, PXDNL, PXDN, CCL5, ATP5PF, LAMTOR2, FCGR3B, TLR7, IL27RA, CENPC,
NLRP3, EIF4A1, UGDH, EIF4A2, DEFB103A, IL12RB1, FCGR3A, PSMB2, VASP, TSPO, ESX1, PSMA5, PTAFR, IRAK1, IFNA1, ATG10, TRAF3, NFKB1, HSPE1, CYBB, NCF1, PET100, CA5B, TLR8, SERPINF2,
DNAJB2, CA8, GATB, GBP5, IL1R2, GBP1, ITGAX, IL5, CXCL1, CD160, PLG, CGAS, CA13, U2SURP, PSME2, RABIF, CA14, HLA-DOB, GZMB, NEDD8, CLPB, NBR1, MTG2, SERPINF1, METAP1,
NASP, STAP2, IFNGR1, WDR11, IL13, LARS1, DEFB4A, IFNAR1, HTN3, ACTA1, CA5A, HLA-C, HABP2, RAB34, ADCY10, NLRP1, WARS1, JUN, CASP5, CA6, HLA-DOA, CBS
